Organism: Homo sapiens
Source: ChEA3 tissue library, ovary
Content: genes co-expressed with the factor in samples of this tissue

Co-expressed genes (300):
AC005517.3, TMEM255A, RP11-603J24.9, RP11-503N18.5, GARIN2, ARHGAP40, LRRC39, AKT3, LINC00266-2P, METTL14, RBP7, PIGUP1, ESF1, FPGT-TNNI3K, WFDC11, MTND5P35, KLHL10, CAVIN2, SH2D4A, ZNF831, XPO6P1, RP11-30P21.2, OR7E159P, RAB12, CTD-2381F24.1,
MFSD1P1, HSP90AA1, CDC27P1, CLDN18, C3orf86P, MKNK2P1, MED17, CTD-2158P22.1, CENPBD1P, RP11-665E10.5, PLA2G4C, RP11-175P13.3, FABP2, CEACAMP9, ZSWIM5P1, PPTC7, RP11-382B18.3, MTCO2P11, ZNF177, VPS54, CTD-2014N11.2, VN1R76P, FTH1P22, RP11-395A23.1, ZPBP2,
TRAV1-1, RP11-629B11.4, OR4A41P, RP11-760D2.13, RP11-864G5.1, OR4E2, OR7E89P, KRT18P51, EFCAB14P1, OR5B3, RPL23AP25, DPRXP3, SPANXN1, GCSHP2, RP11-91J3.1, IL17RE, CD33, ASAP1, SPATA31D2P, PRKG1, PRR16, ZFRP1, SRPK2P1, RPL36AP43, MED15P6,
PMS2P4, AC006509.7, ANGEL2, TMEM65, OR6V1, RP11-365D9.1, ZG16, TMEM196, HOXC8, ANKDD1B, RP11-688H10.1, PBX2P1, RP11-1082I11.2, RP11-23F23.3, SKP1P3, OR14J1, SEPTIN14P19, FAM3A, TMEM207, APOBEC3D, RTEL1P1, OR7E116P, FXR1, ZCWPW1, PTPN18,
RP11-144O23.22, DPH3P1, ZFP37, RP11-1223D19.2, DDX43P1, RP11-64C12.3, SLC36A1, AC004987.9, UBE2V1P6, POU4F1, SENP6, GAPDHP71, CD300LD, TMX2-CTNND1, AC105342.1, RP11-288K12.1, MT-ND2, ANKK1, LTB4R, Z97634.3, SERPINB7, EXT1, RP11-449H3.1, BTBD10P1, PCBD2,
ZNF90P1, TRIM60P18, INSYN2B, L3HYPDH, AC009963.5, HYCC1, RP11-486B10.4, XXBAC-BPG181M17.5, RP11-544O24.2, MTND1P28, OR4A19P, RP11-428G5.7, TUBBP1, PNN, CHRNE, CYP4F12, OAZ1, DNAJC8P1, CTD-2206N4.4, AC110615.1, CD8B, CYTH3, EFHD2, RP11-157J24.1, GLIPR1L2,
KAT7, SYCP3, HEBP1, SLC9A8, RP11-18M17.1, ABR, RP11-562A8.1, TRPV4, LDLRAD3, ZMAT1, RP11-146E13.5, FHIT, SLITRK5, P2RY10, CDC73, OSTCP8, PIK3AP1, COQ2, BEAN1, ZNF224, SLC25A37, CACNG8, NADK2, RPL9P3, TEX55,
SLFN12, PM20D2, DR1, BTNL8, AE000660.4, ATP6V0A4, TAB2, USP17L21, SP3P, BCAS2P2, HNRNPK, GPR137C, EED, PMM1, H2AZP4, MTCO1P55, CELF1, DFFBP1, HEATR3, KRT8P31, TAS2R40, NCBP2AS2, MTND5P7, ZNF280A, KCNAB1,
RPL10AP1, AKIRIN2, RP11-369K16.1, C22orf39, RP11-819M15.2, LRRK2, RPP14, FFAR2, AC090602.2, KDM3A, PPP2R2C, MTMR12, MYT1, CCDC74BP1, ZCCHC18, PPP1R14BP2, FAM216A, TRAV18, MTND5P6, RP13-401N8.3, EML4, SYNPR, KCNG4, RPL7AP26, RP11-586D19.1,
CHMP3, GU182352.1, ASCL3, RP11-120K18.3, HNRNPA3P11, IPO7P1, PRPF39, TRAF3IP3, FNBP4, CTD-2370N5.3, PLEKHG3, CDIN1, BRAFP1, FBXO33, RPSAP69, SLC25A52, ACAT1, AC019070.1, ARHGAP25, ARG2, ZNF688, TRAV8-3, RP11-101O6.2, JAML, SOAT2,
LAYN, LILRB4, BRAP, TCEA1P2, ARHGEF26, GS1-115G20.2, GCC1, SHISAL1, AC005534.6, PDXDC2P, DENND2A, TUT7, AK3P5, NIBAN1, CSNK1A1, RTF1, AKAP10, FGF23, TAS2R30, PALM2AKAP2, UBN1, SCLY, PHAF1, IQCB1, CYRIB,
GABRA5, HTN3, WRN, ADRB2, RP11-411B6.6, GGNBP2, ZNF75BP, FAM86B3P, RPL32P3, OR2A13P, PRSS48, FGF8, CLIC4P1, MED30, RGS17, EIF4EBP2P1, ZNF10, FAR1P1, MAP4K4, RP11-69L16.6, RUFY3, SWT1, SEC14L1P1, CETN3, SPARCL1

Transcription factor: ZBTB18 (zinc finger and BTB domain containing 18)
